Organism: Rattus norvegicus
Source: Rat Genome Database, Mammalian Phenotype annotations

Genes whose perturbation gives this phenotype (1):
- Ptprk (protein tyrosine phosphatase, receptor type, K): PMID:17434290

Phenotype: abnormal CD4-positive T cell differentiation
atypical production of or inability to produce the subset of T lymphocytes that carry the CD4 marker, recognize intravesicular peptides bound to MHC class-II molecules, and turn on antibody production
Identifier: MP:0008076
Synonyms: abnormal CD4+ T cell differentiation
Parent terms: is a abnormal T cell differentiation; is a abnormal CD4-positive, alpha beta T cell morphology
